# JUN (part 4 of 4)

Organism: Homo sapiens
Source: Harmonizome dataset ENCODE Transcription Factor Targets
Set type: transcription factor
Association: target gene-transcription factor associations by binding of transcription factor near transcription start site of gene
Measurement: transcription factor DNA-binding by ChIP-seq

jun proto-oncogene. This gene is the putative transforming gene of avian sarcoma virus 17. It encodes a protein which is highly similar to the viral protein, and which interacts directly with specific target DNA sequences to regulate gene expression. This gene is intronless and is mapped to 1p32-p31, a chromosomal region involved in both translocations and deletions in human malignancies. [provided by RefSeq, Jul 2008] (NCBI Entrez Gene Database, 3725)

Genes, continued:
SHC4, SHCBP1, SHCBP1L, SHE, SHF, SHH, SHISA4, SHKBP1, SHLD1, SHLD2, SHMT2, SHOC2, SHPK, SHPRH, SHROOM1, SHTN1, SIAE, SIAH2, SIAH3, SIDT2, SIGIRR, SIGLEC10, SIGLEC17P, SIGMAR1, SIK1,
SIK2, SIK3, SIL1, SIN3A, SINHCAF, SIPA1, SIPA1L3, SIRAL1, SIRPD, SIRPG, SIRT1, SIRT2, SIRT3, SIRT4, SIRT5, SIRT6, SIRT7, SIT1, SIVA1, SIX1, SIX4, SIX5, SKA1, SKA2, SKA3,
SKAP2, SKI, SKIC3, SKIC8, SKIDA1, SKIL, SKP1, SKP2, SLA2, SLAIN2, SLAMF6, SLAMF9, SLBP, SLC10A1, SLC10A3, SLC10A5, SLC10A7, SLC12A1, SLC12A2, SLC12A4, SLC12A6, SLC12A9, SLC13A3, SLC13A5, SLC14A1,
SLC16A1, SLC16A10, SLC16A2, SLC16A5, SLC16A6, SLC16A9, SLC17A3, SLC17A5, SLC18B1, SLC19A1, SLC19A2, SLC1A4, SLC1A5, SLC20A1, SLC20A2, SLC22A10, SLC22A11, SLC22A15, SLC22A16, SLC22A20P, SLC22A23, SLC22A24, SLC22A4, SLC22A5, SLC22A9,
SLC23A3, SLC25A1, SLC25A10, SLC25A11, SLC25A12, SLC25A13, SLC25A15, SLC25A16, SLC25A18, SLC25A19, SLC25A21, SLC25A23, SLC25A24, SLC25A25, SLC25A26, SLC25A27, SLC25A28, SLC25A3, SLC25A32, SLC25A33, SLC25A36, SLC25A37, SLC25A38, SLC25A39, SLC25A40,
SLC25A42, SLC25A43, SLC25A44, SLC25A45, SLC25A48, SLC25A51, SLC25A53, SLC25A6, SLC26A1, SLC26A2, SLC26A4, SLC26A5, SLC26A6, SLC26A8, SLC26A9, SLC27A1, SLC27A3, SLC27A4, SLC28A1, SLC29A1, SLC29A2, SLC29A3, SLC2A1, SLC2A11, SLC2A12,
SLC2A13, SLC2A2, SLC2A3, SLC2A4, SLC2A4RG, SLC2A5, SLC2A8, SLC2A9, SLC30A1, SLC30A10, SLC30A3, SLC30A5, SLC30A6, SLC30A9, SLC31A1, SLC31A2, SLC33A1, SLC33A2, SLC35A2, SLC35A4, SLC35A5, SLC35B1, SLC35B2, SLC35B4, SLC35C1,
SLC35D1, SLC35D4, SLC35E1, SLC35E2B, SLC35E3, SLC35E4, SLC35F4, SLC35F5, SLC35F6, SLC35G2, SLC35G6, SLC35H1, SLC36A1, SLC36A4, SLC37A2, SLC37A3, SLC37A4, SLC38A1, SLC38A10, SLC38A11, SLC38A12, SLC38A2, SLC38A6, SLC38A7, SLC38A9,
SLC39A1, SLC39A10, SLC39A11, SLC39A13, SLC39A14, SLC39A3, SLC39A6, SLC39A8, SLC39A9, SLC3A2, SLC43A1, SLC43A2, SLC43A3, SLC44A1, SLC45A3, SLC45A4, SLC46A1, SLC46A3, SLC47A1, SLC49A3, SLC49A4, SLC4A11, SLC4A1AP, SLC4A2, SLC4A4,
SLC4A7, SLC50A1, SLC51B, SLC52A2, SLC52A3, SLC5A11, SLC5A5, SLC5A6, SLC60A2, SLC66A1, SLC67A1, SLC67A1-AS, SLC6A17, SLC6A20, SLC6A4, SLC6A6, SLC6A8, SLC6A9, SLC71A1, SLC71A2, SLC71A3P, SLC75A1, SLC7A1, SLC7A11, SLC7A2,
SLC7A5, SLC7A5P2, SLC7A6, SLC7A8, SLC8A1, SLC9A1, SLC9A2, SLC9A3-OT1, SLC9A5, SLC9A8, SLC9B1, SLC9B2, SLC9D1, SLCO3A1, SLCO4A1, SLCO5A1, SLEAR, SLF2, SLFN12, SLIRP-OT1, SLK, SLMAP, SLPI, SLTM, SLX4,
SLX4IP, SLX9, SMAD1, SMAD3, SMAD4, SMAD6, SMAD9, SMAGP, SMAP1, SMAP2, SMARCA1, SMARCA2, SMARCA4, SMARCA5, SMARCAD1, SMARCAL1, SMARCC1, SMARCC2, SMARCD1, SMARCD2, SMC3, SMC4, SMC5, SMC6, SMCHD1,
SMCO2, SMCO4, SMCR8, SMG1, SMG5, SMG6, SMG7, SMG7-AS1, SMG8, SMG9, SMIM10, SMIM11, SMIM12, SMIM13, SMIM14, SMIM15, SMIM19, SMIM20, SMIM29, SMIM3, SMIM5, SMIM7, SMIM8, SMNDC1, SMO,
SMPD1, SMPD2, SMPD3, SMPD4, SMPDL3A, SMS, SMUG1, SMURF2, SMYD3, SMYD4, SNAI1, SNAI3, SNAP23, SNAP25, SNAP29, SNAP47, SNAPC2, SNAPC4, SNAPC5, SNAPIN, SNAR-C4, SNAR-F, SNAR-G1, SNAR-G2, SNAR-H,
SNCAIP, SNCB, SNCG, SND1, SNF8, SNHG1, SNHG11, SNHG12, SNHG15, SNHG20, SNHG29, SNHG3, SNHG32, SNHG4, SNHG5, SNHG6, SNHG7, SNHG8, SNHG9, SNIP1, SNORA1, SNORA13, SNORA14A, SNORA14B, SNORA16A,
SNORA17A, SNORA17B, SNORA18, SNORA20, SNORA21, SNORA24, SNORA26, SNORA38, SNORA3A, SNORA40, SNORA44, SNORA48, SNORA49, SNORA52, SNORA57, SNORA6, SNORA60, SNORA61, SNORA64, SNORA70, SNORA71A, SNORA71B, SNORA71D, SNORA71E, SNORA72,
SNORA74A, SNORA75, SNORA78, SNORA7A, SNORA8, SNORA80B, SNORA84, SNORA9, SNORD101, SNORD105, SNORD109A, SNORD110, SNORD113-6, SNORD113-7, SNORD114-1, SNORD114-14, SNORD114-15, SNORD114-16, SNORD114-17, SNORD114-2, SNORD114-20, SNORD114-21, SNORD114-22, SNORD114-23, SNORD114-24,
SNORD114-26, SNORD114-27, SNORD114-28, SNORD114-29, SNORD114-30, SNORD114-31, SNORD114-4, SNORD114-5, SNORD114-6, SNORD115-24, SNORD115-25, SNORD126, SNORD12B, SNORD12C, SNORD139, SNORD15A, SNORD16, SNORD18A, SNORD18B, SNORD18C, SNORD1A, SNORD1B, SNORD1C, SNORD2, SNORD20,
SNORD22, SNORD25, SNORD26, SNORD27, SNORD28, SNORD29, SNORD30, SNORD31, SNORD33, SNORD34, SNORD35A, SNORD35B, SNORD37, SNORD38A, SNORD38B, SNORD42B, SNORD43, SNORD44, SNORD45A, SNORD45B, SNORD45C, SNORD46, SNORD47, SNORD48, SNORD49A,
SNORD49B, SNORD4B, SNORD5, SNORD50A, SNORD50B, SNORD54, SNORD55, SNORD6, SNORD60, SNORD61, SNORD63, SNORD68, SNORD70, SNORD74, SNORD75, SNORD76, SNORD77, SNORD78, SNORD79, SNORD80, SNORD81, SNORD83A, SNORD87, SNORD93, SNPH,
SNRK, SNRNP200, SNRNP27, SNRNP35, SNRNP40, SNRNP70, SNRPA, SNRPA1, SNRPB2, SNRPC, SNRPD1, SNRPD3, SNRPE, SNRPG, SNTB1, SNTB2, SNTG2, SNU13, SNUPN, SNW1, SNX1, SNX11, SNX14, SNX15, SNX16,
SNX17, SNX18, SNX19, SNX20, SNX21, SNX24, SNX25, SNX27, SNX29, SNX30, SNX33, SNX5, SNX6, SNX9, SOBP, SOCS1, SOCS2, SOCS3, SOCS4, SOCS5, SOCS7, SON, SORBS1, SORL1, SORT1,
SOS1, SOS2, SOSTDC1, SOX10, SOX11, SOX12, SOX14, SOX15, SOX2, SOX4, SP100, SP110, SP140, SP140L, SP2, SP3, SP4, SP5, SP8, SPA17, SPACA4, SPACA5, SPACA9, SPAG1, SPAG11A,
SPAG4, SPAG5, SPAG5-AS1, SPAG7, SPAG8, SPAG9, SPAM1, SPARC, SPARCL1, SPAST, SPATA12, SPATA17, SPATA2, SPATA20, SPATA24, SPATA2L, SPATA31G1, SPATA33, SPATA7, SPATC1L, SPATS2, SPC24, SPC25, SPCS1, SPCS2,
SPCS3, SPECC1L, SPEF1, SPEF2, SPEG, SPEN, SPEN-AS1, SPG11, SPG21, SPG7, SPHK1, SPHK2, SPI1, SPIC, SPIN1, SPIN3, SPINK2, SPINK4, SPINT2, SPIRE1, SPIRE2, SPMAP1, SPMIP3, SPMIP5, SPMIP8,
SPNS1, SPOP, SPP1, SPPL2A, SPPL2B, SPPL3, SPR, SPRED1, SPRED2, SPRING1, SPRR1B, SPRR2A, SPRR2B, SPRR2D, SPRR3, SPRTN, SPRY1, SPRY2, SPRY3, SPRY4, SPRYD4, SPRYD7, SPSB2, SPSB3, SPSB4,
SPTA1, SPTAN1, SPTBN2, SPTBN5, SPTLC2, SPTLC3, SPTSSA, SPTY2D1, SPX, SQSTM1, SRA1, SRBD1, SRCIN1, SRD5A1, SRD5A3, SREBF1, SREBF2, SREK1, SREK1IP1, SRF, SRFBP1, SRGAP1, SRGAP3, SRGN, SRI,
SRM, SRP19, SRP68, SRP72, SRP9, SRPK1, SRPK2, SRPK3, SRPRA, SRPX2, SRR, SRRD, SRRM1, SRRM2, SRRM3, SRRT, SRSF1, SRSF10, SRSF11, SRSF2, SRSF4, SRSF5, SRSF6, SRSF8, SRXN1,
SS18, SS18L1, SS18L2, SSBP1, SSBP2, SSBP3, SSC5D, SSH1, SSH2, SSMEM1, SSNA1, SSPN, SSR1, SSR3, SSR4, SSRP1, SSTR3, SSU72, SSUH2, SSX2IP, ST13, ST20, ST20-AS1, ST20-MTHFS, ST3GAL1,
ST3GAL2, ST3GAL3, ST3GAL4, ST3GAL5, ST6GAL1, ST6GALNAC3, ST7, ST7-AS1, ST7-AS2, ST7-OT3, ST7-OT4, ST7L, ST8SIA4, ST8SIA6, STAB1, STAG2, STAG3L4, STAM, STAM2, STAMBP, STAR, STARD10, STARD3NL, STARD4, STARD6,
STARD7, STARD9, STAT1, STAT2, STAT3, STAT4, STAT5B, STAT6, STAU1, STEAP1, STEAP1B, STEEP1, STH, STIL, STIM1, STIP1, STK10, STK11, STK11IP, STK16, STK17A, STK25, STK26, STK3, STK32A,
STK33, STK35, STK38L, STK4, STK40, STKLD1, STMN1, STMN3, STMN4, STMP1, STOML1, STON2, STRA6, STRADA, STRADB, STRAP, STRBP, STRIP1, STRIP2, STRN, STRN3, STT3A, STT3B, STUB1, STUM,
STX10, STX11, STX12, STX16, STX16-NPEPL1, STX17, STX18, STX1A, STX3, STX4, STX5, STX7, STXBP2, STXBP3, STXBP4, STXBP5, STXBP6, STYXL1, SUB1, SUCLG1, SUCNR1, SUCO, SUDS3, SUGCT, SUGP1,
SUGP2, SUGT1, SUGT1P3, SULT1A1, SULT1A2, SULT1C2, SULT1C5P, SULT2B1, SULT4A1, SULT6B1, SUMF1, SUMF2, SUMO1, SUMO3, SUN1, SUN2, SUPT16H, SUPT3H, SUPT4H1, SUPT6H, SUPT7L, SUPV3L1, SURF4, SURF6, SUSD1,
SUSD3, SUSD5, SUSD6, SUV39H1, SUV39H2, SUZ12, SUZ12P1, SV2C, SVBP, SVIL, SVIP, SVOP, SWAP70, SWI5, SWT1, SYAP1, SYCE2, SYCP2, SYCP2L, SYF2, SYMPK, SYN1, SYNC, SYNCRIP, SYNGAP1,
SYNGR1, SYNGR2, SYNGR3, SYNJ1, SYNJ2, SYNPO, SYNPO2, SYNRG, SYP, SYPL1, SYPL2, SYS1, SYS1-DBNDD2, SYT11, SYT12, SYT15, SYT2, SYT4, SYT5, SYT7, SYT8, SYTL1, SYTL2, SYVN1, SZRD1,
TAB1, TAB3, TAC1, TACC2, TACO1, TACR2, TACSTD2, TADA1, TADA2A, TADA2B, TADA3, TAF1, TAF10, TAF11, TAF15, TAF1B, TAF1C, TAF1D, TAF2, TAF3, TAF4, TAF4B, TAF5L, TAF6, TAF6L,
TAF7, TAF7L, TAF8, TAF9, TAFAZZIN, TAGLN, TAGLN2, TAL1, TAMM41, TANC2, TANK, TAOK1, TAOK3, TAPBP, TAPBPL, TAPT1, TARBP2, TARDBP, TARS1, TARS2, TAS1R1, TAS1R2, TAS2R13, TAS2R7, TAS2R8,
TASL, TASOR, TASOR2, TATDN1, TATDN2, TATDN3, TAX1BP1, TAX1BP3, TBC1D10B, TBC1D10C, TBC1D13, TBC1D14, TBC1D15, TBC1D17, TBC1D19, TBC1D2, TBC1D20, TBC1D22A, TBC1D22B, TBC1D23, TBC1D24, TBC1D25, TBC1D30, TBC1D31, TBC1D32,
TBC1D4, TBC1D5, TBC1D8, TBC1D9, TBCA, TBCB, TBCC, TBCCD1, TBCD, TBCE, TBCK, TBK1, TBL1X, TBL1XR1, TBL1Y, TBL2, TBL3, TBP, TBPL1, TBX1, TBX10, TBX6, TCAF1, TCAIM, TCAP,
TCEA1, TCEAL1, TCEAL8, TCEAL9, TCEANC, TCERG1, TCERG1L, TCF12, TCF15, TCF25, TCF3, TCF7L2, TCFL5, TCHHL1, TCIRG1, TCL1B, TCN1, TCP1, TCP11L1, TCP11L2, TCP11X2, TCTA, TCTN1, TCTN3, TDG,
TDP1, TDP2, TDRD10, TDRD3, TDRD7, TEAD1, TEAD2, TEAD4, TEC, TECPR2, TEDC1, TEF, TEFM, TEKT4P2, TELO2, TEN1, TEN1-CDK3, TENM4, TENT4A, TENT5B, TENT5C, TEP1, TERC, TERF2, TES,
TESC, TESK1, TESMIN, TET1, TET2, TEX10, TEX12, TEX14, TEX2, TEX22, TEX261, TEX264, TFAM, TFAP2A, TFAP2C, TFAP2D, TFB1M, TFB2M, TFCP2, TFDP2, TFE3, TFEB, TFF1, TFG, TFIP11,
TFPI, TFPT, TFR2, TFRC, TGFB1, TGFB1I1, TGFBR1, TGFBR2, TGIF1, TGIF2, TGIF2-RAB5IF, TGOLN2, TGS1, THADA, THAP1, THAP2, THAP3, THAP4, THAP5, THAP6, THAP7, THAP7-AS1, THAP8, THAP9, THBD,
THBS1, THBS2, THBS3, THBS4, THEM4, THEM6, THEMIS2, THNSL1, THOC1, THOC2, THOC5, THOC6, THOP1, THRAP3, THRB, THSD1P1, THUMPD1, THUMPD2, THUMPD3, THYN1, TIA1, TICAM1, TICAM2, TIFAB, TIGAR,
TIGD1, TIGD2, TIGD4, TIGD5, TIGD6, TIGD7, TIGIT, TIMCC, TIMD4, TIMELESS, TIMM10, TIMM10B, TIMM13, TIMM17A, TIMM21, TIMM22, TIMM29, TIMM44, TIMM50, TIMM8A, TIMM8B, TIMM9, TIMP1, TINAGL1, TINF2,
TIPARP, TIPARP-AS1, TIPE1, TIPE2, TIPIN, TIPRL, TIRAP, TJAP1, TJP1, TJP2, TJP3, TK1, TK2, TKFC, TLCD1, TLCD3B, TLCD4-RWDD3, TLCD5, TLE1, TLE2, TLE3, TLE4, TLE6, TLK1, TLN1,
TLN2, TLNRD1, TLR3, TLR4, TLR6, TLR7, TLR9, TLX3, TM2D1, TM2D2, TM2D3, TM4SF1, TM4SF18, TM4SF19, TM4SF19-DYNLT2B, TM4SF20, TM4SF4, TM7SF2, TM7SF3, TM9SF1, TM9SF2, TM9SF3, TM9SF4, TMA16, TMBIM1,
TMBIM4, TMC7, TMC8, TMCC2, TMCO1, TMCO2, TMCO6, TMED1, TMED10, TMED2, TMED4, TMED5, TMED7, TMED7-TICAM2, TMEM101, TMEM102, TMEM105, TMEM106A, TMEM11, TMEM114, TMEM115, TMEM116, TMEM120A, TMEM120B, TMEM121,
TMEM121B, TMEM125, TMEM126A, TMEM127, TMEM128, TMEM131, TMEM131L, TMEM132B, TMEM132C, TMEM134, TMEM135, TMEM140, TMEM144, TMEM147, TMEM14A, TMEM14B, TMEM14C, TMEM150A, TMEM151A, TMEM151B, TMEM154, TMEM156, TMEM158, TMEM161A, TMEM165,
TMEM167A, TMEM167B, TMEM168, TMEM169, TMEM17, TMEM170A, TMEM170B, TMEM175, TMEM179B, TMEM183A, TMEM183BP, TMEM184A, TMEM184B, TMEM184C, TMEM185B, TMEM187, TMEM191A, TMEM198, TMEM198B, TMEM200A, TMEM200B, TMEM201, TMEM203, TMEM205, TMEM208,
TMEM209, TMEM216, TMEM217, TMEM220, TMEM221, TMEM222, TMEM230, TMEM233, TMEM234, TMEM237, TMEM242, TMEM243, TMEM245, TMEM248, TMEM250, TMEM258, TMEM259, TMEM26, TMEM263, TMEM266, TMEM267, TMEM268, TMEM33, TMEM37, TMEM38A,
TMEM38B, TMEM39A, TMEM39B, TMEM41A, TMEM41B, TMEM42, TMEM43, TMEM44, TMEM45A, TMEM50A, TMEM50B, TMEM51, TMEM51-AS1, TMEM52, TMEM53, TMEM59L, TMEM60, TMEM61, TMEM62, TMEM63A, TMEM63B, TMEM63C, TMEM64, TMEM65, TMEM68,
TMEM69, TMEM70, TMEM71, TMEM72, TMEM72-AS1, TMEM79, TMEM82, TMEM86A, TMEM87A, TMEM87B, TMEM9, TMEM94, TMEM97, TMEM9B, TMF1, TMOD1, TMOD3, TMPO, TMPPE, TMPRSS9, TMSB10, TMSB4X, TMT1A, TMT1B, TMTC2,
TMTC3, TMTC4, TMUB1, TMUB2, TMX1, TMX3, TMX4, TNC, TNF, TNFAIP1, TNFAIP3, TNFAIP6, TNFAIP8L2-SCNM1, TNFRSF10B, TNFRSF11A, TNFRSF12A, TNFRSF13C, TNFRSF18, TNFRSF19, TNFRSF21, TNFRSF8, TNFRSF9, TNFSF13B, TNFSF14, TNFSF4,
TNFSF8, TNFSF9, TNK2, TNKS2, TNNC1, TNNC2, TNNI3, TNNI3K, TNP2, TNPO2, TNPO3, TNR, TNRC18, TNS2, TOB2, TOB2P1, TOLLIP, TOM1, TOM1L1, TOM1L2, TOMM20, TOMM22, TOMM34, TOMM40, TOMM40L,
TOMM5, TOMM6, TOMM7, TOP1, TOP1MT, TOP2B, TOP3A, TOP3B, TOP6BL, TOPBP1, TOR1A, TOR1AIP1, TOR1AIP2, TOR1B, TOR2A, TOR4A, TOX3, TOX4, TP53, TP53BP2, TP53I3, TP53INP2, TP53RK, TP53TG1, TP53TG3,
TPCN1, TPCN2, TPD52L2, TPGS1, TPGS2, TPI1P2, TPK1, TPM2, TPM4, TPP1, TPP2, TPR, TPRA1, TPRG1L, TPRKB, TPST1, TPST2, TPT1, TPTEP1, TPX2, TRA2A, TRA2B, TRADD, TRAF1, TRAF2,
TRAF3IP2, TRAF3IP2-AS1, TRAF4, TRAF6, TRAF7, TRAFD1, TRAK2, TRAM1, TRAM2, TRAP1, TRAPPC1, TRAPPC10, TRAPPC12, TRAPPC13, TRAPPC14, TRAPPC2B, TRAPPC2L, TRAPPC3, TRAPPC4, TRAPPC5, TRAPPC6A, TRAPPC6B, TRAPPC8, TRAPPC9, TRDMT1,
TRIAP1, TRIB1, TRIB2, TRIB3, TRIL, TRIM11, TRIM2, TRIM22, TRIM23, TRIM25, TRIM32, TRIM33, TRIM42, TRIM44, TRIM45, TRIM46, TRIM47, TRIM5, TRIM52, TRIM58, TRIM59, TRIM65, TRIM69, TRIM72, TRIM8,
TRIM9, TRIP10, TRIP11, TRIP13, TRIP4, TRIP6, TRIQK, TRIR, TRMO, TRMT1, TRMT10A, TRMT10C, TRMT112, TRMT13, TRMT1L, TRMT2A, TRMT2B, TRMT44, TRMT5, TRMT6, TRMT61A, TRMT61B, TRMU, TRNAU1AP, TRNT1,
TRPC1, TRPC3, TRPC4AP, TRPC7, TRPM4, TRPM7, TRPS1, TRPT1, TRPV3, TRUB1, TRUB2, TSC1, TSC2, TSC22D1, TSC22D2, TSC22D4, TSEN15, TSEN2, TSEN34, TSEN54, TSFM, TSG101, TSGA10, TSKS, TSKU,
TSLIG1, TSLIG2, TSLIG3A, TSLIG3B, TSN, TSNARE1, TSNAX, TSNAX-DISC1, TSNAXIP1, TSPAN1, TSPAN11, TSPAN12, TSPAN16, TSPAN2, TSPAN31, TSPAN32, TSPAN4, TSPAN8, TSPO2, TSPYL1, TSPYL4, TSPYL5, TSPYL6, TSR1, TSR2,
TSR3, TSSC4, TSSK3, TSSK6, TSTD2, TTBK2, TTC1, TTC13, TTC14, TTC16, TTC17, TTC19, TTC21A, TTC21B, TTC27, TTC28, TTC28-AS1, TTC31, TTC32, TTC33, TTC39A, TTC39B, TTC3P1, TTC4, TTC41P,
TTC5, TTC8, TTC9B, TTF2, TTI1, TTI2, TTK, TTLL1, TTLL11, TTLL12, TTLL5, TTLL9, TTN, TTPAL, TTYH1, TUBA1A, TUBA1B, TUBA1C, TUBAL3, TUBB1, TUBB2A, TUBB2B, TUBB3, TUBB4B, TUBB6,
TUBD1, TUBG2, TUBGCP2, TUBGCP3, TUBGCP4, TUBGCP6, TUFM, TUFT1, TUG1, TUSC1, TUT1, TUT4, TUT7, TVP23B, TWF2, TWNK, TWSG1, TXLNA, TXLNB, TXLNG, TXN, TXN2, TXNDC11, TXNDC12, TXNDC15,
TXNDC16, TXNDC5, TXNDC8, TXNDC9, TXNIP, TXNL1, TXNL4A, TXNL4B, TXNRD1, TXNRD2, TXNRD3, TYMS, TYMSOS, TYRO3, TYSND1, TYW1, TYW1B, TYW2, TYW3, TYW5, U2AF1, U2AF1L4, U2AF2, U2SURP, UACA,
UAP1, UBA2, UBA3, UBA52, UBA6, UBAC1, UBAC2, UBAC2-AS1, UBALD1, UBALD2, UBAP1, UBAP2, UBAP2L, UBB, UBC, UBD, UBE2A, UBE2B, UBE2D2, UBE2D3, UBE2D4, UBE2E3, UBE2F, UBE2F-SCLY, UBE2G1,
UBE2G2, UBE2H, UBE2I, UBE2J1, UBE2J2, UBE2K, UBE2L3, UBE2L6, UBE2O, UBE2Q1, UBE2Q2, UBE2Q2P1, UBE2S, UBE2T, UBE2V1, UBE2V2, UBE2W, UBE2Z, UBE3A, UBE3B, UBE3C, UBE3D, UBE4A, UBE4B, UBFD1,
UBIAD1, UBL3, UBL4A, UBL5, UBL7, UBLCP1, UBN1, UBN2, UBOX5, UBP1, UBQLN1, UBQLN3, UBQLN4, UBQLNL, UBR2, UBR3, UBR4, UBR5, UBR7, UBTD1, UBXN1, UBXN10, UBXN11, UBXN2A, UBXN4,
UBXN6, UBXN8, UCA1, UCHL1, UCHL5, UCKL1, UCN2, UCP2, UCP3, UEVLD, UFD1, UFL1, UFM1, UFSP1, UFSP2, UGCG, UGDH, UGGT1, UGGT2, UGP2, UGT1A3, UGT1A6, UGT1A8, UGT2A3, UGT2B15,
UGT2B4, UGT2B7, UGT8, UHMK1, UIMC1, ULBP1, ULBP2, ULK1, ULK2, ULK3, ULK4, UMPS, UNC119B, UNC13D, UNC45A, UNC50, UNC5CL, UNC79, UNC93A, UNG, UNK, UPF1, UPF2, UPK1B, UPK2,
UPP1, UQCC2, UQCC3, UQCC5, UQCC6, UQCR10, UQCR11, UQCRB, UQCRC1, UQCRFS1, UQCRH, UQCRQ, URB1, URB1-DT, URB2, URGCP, URGCP-MRPS24, URM1, UROD, USB1, USE1, USF1, USF2, USH1G, USO1,
USP1, USP11, USP12, USP14, USP15, USP2, USP21, USP22, USP24, USP25, USP28, USP3, USP30, USP31, USP32, USP35, USP36, USP37, USP38, USP39, USP4, USP40, USP42, USP44, USP45,
USP48, USP5, USP53, USP6NL, USP8, USP9X, USPL1, UST, UTP11, UTP14A, UTP14C, UTP15, UTP18, UTP20, UTP23, UTP25, UTP3, UTP4, UTS2B, UTY, UVRAG, UVSSA, UXS1, UXT, VAMP2,
VAMP3, VAMP4, VAMP5, VANGL1, VANGL2, VAPA, VAPB, VASP, VAT1, VAT1L, VAV2, VAV3, VCF2, VCL, VCPIP1, VCPKMT, VDAC1, VDAC2, VDAC3, VEGFA, VEZF1, VEZT, VGF, VGLL3, VHL,
VILL, VIM, VIPAS39, VIRMA, VKORC1, VMA12, VMA22, VMAC, VMO1, VMP1, VNN3P, VOPP1, VPS13B, VPS13D, VPS16, VPS18, VPS25, VPS26A, VPS26B, VPS26C, VPS28, VPS29, VPS33A, VPS35L, VPS36,
VPS37A, VPS37B, VPS37C, VPS37D, VPS45, VPS4A, VPS4B, VPS50, VPS51, VPS54, VPS72, VPS9D1, VRK1, VRK3, VSIG10, VSIR, VSNL1, VSTM2B, VTA1, VTN, VTRNA1-1, VTRNA1-2, VTRNA1-3, VWA1, VWA3A,
VWA5A, VWA8, VWC2L, WAC, WAPL, WARS2, WASF1, WASF2, WASH2P, WASHC2C, WASHC3, WASHC5, WASL, WBP2, WBP4, WDCP, WDFY1, WDFY2, WDFY4, WDHD1, WDPCP, WDR1, WDR11, WDR12, WDR13,
WDR17, WDR18, WDR19, WDR24, WDR26, WDR27, WDR3, WDR31, WDR35, WDR36, WDR37, WDR4, WDR41, WDR43, WDR45, WDR45B, WDR47, WDR49, WDR5, WDR53, WDR54, WDR55, WDR59, WDR6, WDR62,
WDR70, WDR73, WDR74, WDR75, WDR77, WDR81, WDR82, WDR87, WDR89, WDR97, WDSUB1, WDTC1, WEE1, WFDC3, WHAMM, WHRN, WIF1, WIPF3, WIPI1, WIPI2, WNK1, WNT1, WNT11, WNT5B, WNT9A,
WNT9B, WRAP53, WRN, WRNIP1, WSB1, WSCD2, WT1, WT1-AS, WTAP, WWC2, WWC2-AS2, WWOX, WWP1, WWTR1-AS1, XAB2, XBP1, XIRP1, XIST, XKR4, XKR6, XKR7, XKR9, XPA, XPC, XPNPEP1,
XPNPEP3, XPO1, XPO4, XPO5, XPO6, XPO7, XPOT, XPR1, XRCC1, XRCC2, XRCC3, XRCC4, XRCC5, XRCC6, XRN1, XRN2, XRRA1, XTBD1, XXYLT1, XYLB, YAP1, YARS1, YARS2, YBEY, YBX3,
YDJC, YEATS2, YEATS4, YES1, YIF1A, YIF1B, YIPF1, YIPF2, YIPF5, YIPF6, YJU2, YJU2B, YKT6, YLPM1, YME1L1, YOD1, YPEL1, YPEL2, YPEL3, YPEL4, YPEL5, YRDC, YTHDC1, YTHDC2, YTHDF1,
YTHDF2, YTHDF3, YWHAB, YWHAE, YWHAG, YWHAH, YWHAH-AS1, YWHAZ, YY1AP1, ZAR1L, ZBED11, ZBED3, ZBED5, ZBED6, ZBED8L, ZBP1, ZBTB10, ZBTB11, ZBTB17, ZBTB2, ZBTB20, ZBTB21, ZBTB24, ZBTB32, ZBTB33,
ZBTB34, ZBTB35, ZBTB37, ZBTB38, ZBTB39, ZBTB4, ZBTB40, ZBTB41, ZBTB42, ZBTB43, ZBTB44, ZBTB45, ZBTB47, ZBTB49, ZBTB5, ZBTB7B, ZC2HC1B, ZC2HC1C, ZC3H10, ZC3H11A, ZC3H12A, ZC3H12C, ZC3H12D, ZC3H14, ZC3H3,
ZC3H4, ZC3H6, ZC3H7A, ZC3HAV1, ZC3HC1, ZCCHC13, ZCCHC14, ZCCHC17, ZCCHC2, ZCCHC24, ZCCHC3, ZCCHC4, ZCCHC7, ZCCHC8, ZCCHC9, ZCRB1, ZCWPW1, ZDHHC12, ZDHHC13, ZDHHC14, ZDHHC4, ZDHHC5, ZDHHC7, ZDHHC8, ZDHHC9,
ZEB2, ZEB2-AS1, ZER1, ZFAND2A, ZFAND2B, ZFAND3, ZFAND4, ZFAND6, ZFAS1, ZFAT, ZFC3H1, ZFHX2, ZFP1, ZFP28, ZFP30, ZFP36L1, ZFP36L2, ZFP42, ZFP62, ZFP64, ZFP69, ZFP69B, ZFP91, ZFP91-CNTF, ZFP92,
ZFPL1, ZFPM1, ZFR, ZFTA, ZFTRAF1, ZFYVE1, ZFYVE16, ZFYVE19, ZFYVE21, ZFYVE26, ZFYVE27, ZFYVE28, ZFYVE9, ZGPAT, ZGRF1, ZHX2, ZIC1, ZKSCAN1, ZKSCAN2, ZKSCAN3, ZKSCAN4, ZKSCAN5, ZMAT1, ZMAT2, ZMAT3,
ZMAT4, ZMAT5, ZMIZ1, ZMIZ2, ZMPSTE24, ZMYM3, ZMYM4, ZMYM5, ZMYM6, ZMYND10, ZMYND11, ZMYND12, ZMYND8, ZNF10, ZNF100, ZNF101, ZNF117, ZNF12, ZNF121, ZNF133, ZNF138, ZNF140, ZNF142, ZNF143, ZNF146,
ZNF148, ZNF155, ZNF165, ZNF169, ZNF174, ZNF175, ZNF180, ZNF181, ZNF182, ZNF184, ZNF189, ZNF195, ZNF197, ZNF2, ZNF200, ZNF202, ZNF204P, ZNF205, ZNF207, ZNF208, ZNF211, ZNF212, ZNF217, ZNF219, ZNF22,
ZNF22-AS1, ZNF221, ZNF225, ZNF226, ZNF227, ZNF23, ZNF235, ZNF24, ZNF25, ZNF251, ZNF253, ZNF26, ZNF263, ZNF266, ZNF267, ZNF268, ZNF271P, ZNF273, ZNF274, ZNF276, ZNF28, ZNF280A, ZNF280B, ZNF280C, ZNF280D,
ZNF281, ZNF283, ZNF284, ZNF292, ZNF295-AS1, ZNF3, ZNF30, ZNF300, ZNF300P1, ZNF317, ZNF319, ZNF32, ZNF32-AS3, ZNF321P, ZNF324, ZNF324B, ZNF326, ZNF329, ZNF331, ZNF335, ZNF337, ZNF33A, ZNF34, ZNF341, ZNF350,
ZNF354A, ZNF354B, ZNF362, ZNF367, ZNF37A, ZNF37BP, ZNF383, ZNF384, ZNF385A, ZNF385D, ZNF391, ZNF394, ZNF397, ZNF398, ZNF408, ZNF410, ZNF414, ZNF416, ZNF417, ZNF419, ZNF420, ZNF425, ZNF426, ZNF43, ZNF430,
ZNF431, ZNF436, ZNF436-AS1, ZNF438, ZNF44, ZNF440, ZNF441, ZNF442, ZNF443, ZNF444, ZNF446, ZNF451, ZNF460, ZNF470, ZNF473, ZNF473CR, ZNF48, ZNF483, ZNF484, ZNF490, ZNF496, ZNF500, ZNF503-AS1, ZNF507, ZNF510,
ZNF511, ZNF512, ZNF512B, ZNF513, ZNF516, ZNF517, ZNF518A, ZNF521, ZNF524, ZNF528, ZNF530, ZNF543, ZNF544, ZNF547, ZNF548, ZNF551, ZNF554, ZNF555, ZNF556, ZNF561, ZNF562, ZNF563, ZNF565, ZNF567, ZNF57,
ZNF571, ZNF574, ZNF575, ZNF576, ZNF579, ZNF580, ZNF581, ZNF582, ZNF584, ZNF585A, ZNF587, ZNF589, ZNF592, ZNF593, ZNF594, ZNF595, ZNF596, ZNF597, ZNF598, ZNF600, ZNF606, ZNF608, ZNF611, ZNF614, ZNF618,
ZNF620, ZNF622, ZNF623, ZNF624, ZNF625, ZNF625-ZNF20, ZNF627, ZNF628, ZNF629, ZNF630, ZNF639, ZNF641, ZNF644, ZNF646, ZNF652, ZNF653, ZNF664, ZNF664-FAM101A, ZNF668, ZNF669, ZNF672, ZNF674, ZNF676, ZNF677, ZNF678, ZNF682,
ZNF684, ZNF687, ZNF691, ZNF695, ZNF696, ZNF697, ZNF7, ZNF700, ZNF702P, ZNF704, ZNF706, ZNF707, ZNF708, ZNF711, ZNF714, ZNF717, ZNF718, ZNF721, ZNF740, ZNF746, ZNF747, ZNF749, ZNF750, ZNF75A, ZNF76,
ZNF763, ZNF764, ZNF767P, ZNF768, ZNF77, ZNF771, ZNF772, ZNF774, ZNF775, ZNF776, ZNF778, ZNF781, ZNF782, ZNF785, ZNF786, ZNF787, ZNF79, ZNF791, ZNF792, ZNF8, ZNF800, ZNF804A, ZNF804B, ZNF805, ZNF808,
ZNF81, ZNF813, ZNF815P, ZNF821, ZNF827, ZNF83, ZNF830, ZNF837, ZNF839, ZNF84, ZNF843, ZNF844, ZNF846, ZNF850, ZNF860, ZNF878, ZNF883, ZNF91, ZNF93, ZNFX1, ZNG1C, ZNG1E, ZNHIT1, ZNHIT2, ZNRD2,
ZNRF1, ZNRF2, ZNRF2P1, ZPBP, ZPBP2, ZRANB2, ZRANB2-AS1, ZRANB3, ZSCAN12, ZSCAN2, ZSCAN21, ZSCAN22, ZSCAN25, ZSCAN26, ZSCAN29, ZSCAN30, ZSCAN31, ZSCAN32, ZSWIM1, ZSWIM2, ZSWIM3, ZSWIM5, ZSWIM7, ZW10, ZWILCH,
ZWINT, ZXDA, ZXDB, ZYG11A, ZYG11B, ZYX, ZZEF1, ZZZ3

Link: http://www.ncbi.nlm.nih.gov/gene/3725
